glutathione transferase activity
Pseudomonas aeruginosa PAO1, Gene Ontology annotations

Catalysis of the reaction: RX + glutathione = an S-substituted glutathione + a halide anion + H+.

Identifier: GO:0004364
Synonyms: glutathione conjugation reaction
Parent terms: is a transferase activity, transferring alkyl or aryl (other than methyl) groups
Aspect: molecular function
Evidence codes: IBA biological aspect of ancestor; IEA electronic annotation

Genes annotated directly (3):
- PA1129 (glutathione transferase FosA): enables, IEA
- PA2813 (glutathione S-transferase): enables, IEA; IBA
- PA2610 (hypothetical protein): enables, IEA

Genes annotated directly: enables, IBA (13):
- PA1623 (hypothetical protein)
- PA2473 (glutathione S-transferase)
- PA1033 (glutathione S-transferase)
- PA0467 (hypothetical protein)
- PA3844 (hypothetical protein)
- PA0473 (glutathione S-transferase)
- PA1466 (hypothetical protein)
- PA0118 (hypothetical protein)
- maiA (maleylacetoacetate isomerase)
- PA4401 (glutathione S-transferase)
- PA1655 (glutathione S-transferase)
- PA2821 (glutathione S-transferase)
- PA1185 (glutathione S-transferase)
